Organism: Mus musculus
Source: miEAA, miRPathDB GO Biological process mature

microRNAs (1):
mmu-miR-211-5p

microRNA set: ear morphogenesis
